# normal protein degradation during cellular response to methyl methanesulfonate

Organism: Schizosaccharomyces pombe
Source: PomBase single-locus phenotype annotations

A cellular process phenotype observed in the vegetative growth phase of the life cycle in which protein degradation is normal (i.e. indistinguishable from wild type) during a cellular response to methyl methanesulfonate. Protein degradation, also known as protein catabolism, is any metabolic process that results in the destruction of the native, active configuration of a protein, with or without the hydrolysis of peptide bonds.

Genes whose perturbation gives this phenotype (5):
- gsk3 (serine/threonine protein kinase Gsk3): gsk3delta (deletion, Western blot assay) PMID:34608864
- hst4 (histone deacetylase, Sirtuin family, NAD-dependent Hst4): hst4deltaT1 (partial_amino_acid_deletion, Not assayed or wild type, Western blot assay) PMID:34608864
- skp1 (SCF ubiquitin ligase complex subunit Skp1): skp1-A4 (unknown, Not assayed or wild type, Western blot assay) PMID:34608864
- pop1 (cullin 1 adaptor protein Pop1): pop1delta (deletion, Western blot assay) PMID:34608864
- mcm4 (MCM DNA helicase complex subunit Mcm4): cdc21-M68 (unknown, Not assayed or wild type, Western blot assay) PMID:34608864

Identifier: FYPO:0007880
Synonyms: normal protein breakdown during cellular response to methyl methanesulfonate; normal protein catabolic process during cellular response to methyl methanesulfonate; normal protein catabolism during cellular response to methyl methanesulfonate; normal protein degradation during cellular response to methyl methanesulfonate during vegetative growth; normal protein degradation during cellular response to MMS
Parent terms: is a normal protein degradation during vegetative growth
